Gene set: PMC4917669 F1
Species: Homo sapiens
Database: Enrichr library PFOCR Pathways 2023
Study: PMC4917669
Set type: genes read from a pathway figure of a published paper
Resource: https://pfocr.wikipathways.org/

Genes (9):
CD14, IRAK1, IRAK2, IRAK4, IRF5, LBP, TLR4, TNF, TRAF6
